bradykinin receptor activity
Mus musculus, Gene Ontology annotations

Combining with bradykinin to initiate a change in cell activity.

Identifier: GO:0004947
Parent terms: is a G protein-coupled peptide receptor activity
Aspect: molecular function
Evidence codes: IBA biological aspect of ancestor; IEA electronic annotation; ISO sequence orthology

Genes annotated directly (2):
- Bdkrb1 (bradykinin receptor, beta 1): enables, IEA; IBA; ISO
- Bdkrb2 (bradykinin receptor, beta 2): enables, IEA; IBA; ISO
